Gene set: GOCC_ENDONUCLEASE_COMPLEX
Species: Homo sapiens
Database: MSigDB 2026.2.Hs, GO cellular component
Description: endonuclease complex
Exact source: GO:1905348

Members (48):
AGO3, RMP24, DGCR8, RPP21, TSN, POP5, PRKRA, RMP64, HSD17B10, TSEN54, TEX10, DROSHA, TSEN2, TARBP2, AGO4, DICER1, RAG1, RPP30, ERN1, POP7, MUS81, NOL9, MDN1, SLX4, LAS1L,
DHX9, POP4, AGO2, TRMT10C, RPPH1, RPP38, RPP14, PRORP, RPP40, SENP3, TSEN34, CLP1, EME2, WDR18, EME1, PELP1, TSNAX, AGO1, TSEN15, ELAC2, RPP25L, POP1, RPP25
